organic acid:sodium symporter activity
Homo sapiens, Gene Ontology annotations

Enables the transfer of a solute or solutes from one side of a membrane to the other according to the reaction: organic acid(out) + Na+(out) = organic acid(in) + Na+(in).

Identifier: GO:0005343
Parent terms: is a solute:sodium symporter activity
Child terms with annotated genes: proline:sodium symporter activity (7); gamma-aminobutyric acid:sodium:chloride symporter activity (6); taurine:sodium symporter activity (3); bile acid:sodium symporter activity (5); L-ascorbate:sodium symporter activity (2); glycine:sodium symporter activity (7); alanine:sodium symporter activity (7); branched-chain amino acid:sodium symporter activity (2); sodium:dicarboxylate symporter activity (8); monocarboxylate:sodium symporter activity (5)
Aspect: molecular function
Evidence codes: IBA biological aspect of ancestor; IDA direct assay; IEA electronic annotation; TAS traceable author statement

Genes annotated directly (4):
- SLC13A5 (solute carrier family 13 member 5): enables, IDA PMID:12445824; IDA PMID:26324167; IDA PMID:33597751; IEA
- SLC5A12 (solute carrier family 5 member 12): enables, TAS; IBA
- SLC5A5 (solute carrier family 5 member 5): enables, IBA
- SLC5A8 (solute carrier family 5 member 8): enables, IBA; IEA

Further genes annotated to more specific terms (34):
- A0AAG2SWV4
- SLC10A1 (solute carrier family 10 member 1)
- SLC10A2 (solute carrier family 10 member 2)
- SLC10A3 (solute carrier family 10 member 3)
- SLC10A5 (solute carrier family 10 member 5)
- SLC10A6 (solute carrier family 10 member 6)
- SLC13A2 (solute carrier family 13 member 2)
- SLC13A3 (solute carrier family 13 member 3)
- SLC1A1 (solute carrier family 1 member 1)
- SLC1A2 (solute carrier family 1 member 2)
- SLC1A3 (solute carrier family 1 member 3)
- SLC1A6 (solute carrier family 1 member 6)
- SLC1A7 (solute carrier family 1 member 7)
- SLC23A1 (solute carrier family 23 member 1)
- SLC23A2 (solute carrier family 23 member 2)
- SLC38A1 (solute carrier family 38 member 1)
- SLC38A2 (solute carrier family 38 member 2)
- SLC38A4 (solute carrier family 38 member 4)
- SLC38A7 (solute carrier family 38 member 7)
- SLC5A6 (solute carrier family 5 member 6)
- SLC6A1 (solute carrier family 6 member 1)
- SLC6A11 (solute carrier family 6 member 11)
- SLC6A12 (solute carrier family 6 member 12)
- SLC6A13 (solute carrier family 6 member 13)
- SLC6A14 (solute carrier family 6 member 14)
- SLC6A15 (solute carrier family 6 member 15)
- SLC6A17 (solute carrier family 6 member 17)
- SLC6A19 (solute carrier family 6 member 19)
- SLC6A20 (solute carrier family 6 member 20)
- SLC6A5 (solute carrier family 6 member 5)
- SLC6A6 (solute carrier family 6 member 6)
- SLC6A7 (solute carrier family 6 member 7)
- SLC6A8 (solute carrier family 6 member 8)
- SLC6A9 (solute carrier family 6 member 9)
